CFL1 (Homo sapiens): relations recorded in MSigDB transcription factor motif sets

CFL1 has its expression controlled by AHR; EGR2; MAX; MAZ; MYC; MYOD1; NRF1; PAX4; SP1; SRF; TCF3.